Organism: Caenorhabditis elegans
Source: WormEnrichr library Phenotypes WormBase 2018
Set type: genes associated with a phenotype

Genes (25):
- adt-3 (Peptidase M12B domain-containing protein)
- arx-5 (putative actin-related protein 2/3 complex subunit 3)
- clec-4 (C-type LECtin)
- cnt-1 (ANK_REP_REGION domain-containing protein;Arf-GAP with coiled-coil, ANK repeat and PH domain-containing protein 2;Truncated cnt-1)
- col-12 (Cuticle collagen 12)
- col-13 (Cuticle collagen 13)
- col-54 (Nematode cuticle collagen N-terminal domain-containing protein)
- col-77 (Nematode cuticle collagen N-terminal domain-containing protein)
- F20G2.1 (DeHydrogenases, Short chain)
- F23H12.3 (IncG)
- F28H1.4 (MARVEL domain-containing protein)
- F47B3.3 (MARVEL domain-containing protein)
- gpx-5 (Glutathione peroxidase)
- grl-4 (Ground-like domain-containing protein)
- irx-1 (Putative iroquois-class homeodomain protein irx-1)
- K01A2.5 (AB hydrolase-1 domain-containing protein)
- nas-38 (Zinc metalloproteinase nas-38)
- plx-1 (Sema domain-containing protein)
- pqn-36 (Prion-like-(Q/N-rich)-domain-bearing protein)
- smp-1 (Sema domain-containing protein;Semaphorin-1A)
- snb-2 (V-SNARE coiled-coil homology domain-containing protein)
- sng-1 (Synaptogyrin homolog 1)
- T23B12.5 (Post-GPI attachment to proteins factor 2)
- unc-8 (Degenerin unc-8)
- ZC434.9 (ShKT domain-containing protein)

Gene list: synapse density variant WBPhenotype:0002001
